Organism: Caenorhabditis elegans
Source: Gene Ontology annotations
Aspect: molecular function
Evidence codes: IBA biological aspect of ancestor

Genes annotated directly (1):
- nath-10 (RNA cytidine acetyltransferase): enables, IBA

GO term: mRNA cytidine N-acetyltransferase activity
Catalysis of the reaction: a cytidine in mRNA + acetyl-CoA + ATP + H2O = ADP + an N(4)-acetylcytidine in mRNA + CoA + H+ + phosphate.
Identifier: GO:0106162
Parent terms: is a N-acetyltransferase activity; is a catalytic activity, acting on a nucleic acid
